GO term: renal vesicle morphogenesis
Species: Macaca mulatta
Database: Gene Ontology annotations
Description: The process in which the anatomical structures of the renal vesicle are generated and organized. The renal vesicle is the primordial structure of the nephron epithelium, and is formed by the condensation of mesenchymal cells.
Identifier: GO:0072077
Parent terms: is a morphogenesis of an epithelium; part of renal vesicle development; part of nephron epithelium morphogenesis
Child terms with annotated genes: renal vesicle formation (2); metanephric renal vesicle morphogenesis (7)
Aspect: biological process
Evidence codes: IEA electronic annotation

Genes annotated directly (1):
- LHX1 (LIM homeobox 1): involved in, IEA

Further genes annotated to more specific terms (6):
GREM1, KIF26B, PAX8, SALL1, SIX2, SMO
